Organism: Drosophila melanogaster
Source: FlyEnrichr library GO Biological Process GeneRIF
Set type: genes linked to the term through PubMed papers that mention both

Genes (25):
mir-998 et 192347 Pten hpo BEAF-32 flfl CYLD prd Sik3 AGO1 PGRP-LF DCP1 slmb Sik2 mir-11 EcR cpb cpa Egfr lnr Tak1 sesB E2f1 Smurf

Set: negative regulation of apoptotic process (GO:0043066)
